Gene list: HP_RECURRENT_ORAL_THRUSH
Species: Homo sapiens
Database: MSigDB 2026.2.Hs, Human Phenotype Ontology
Description: Recurrent oral thrush. Chronic accumulation and overgrowth of the fungus Candida albicans on the mucous membranes of the mouth, generally manifested as associated with creamy white lesions on the tongue or inner cheeks, occasionally spreading to the gums, tonsils, palate or oropharynx. []
Exact source: HP:0009098

Members (37):
ZNF341, DOCK2, CD247, AP3B1, TRAF3IP2, CD3D, CARD9, ZAP70, KNSTRN, STAT1, RFX5, IL2RG, RAG1, CD3E, NCF2, TRAC, MAN2B2, JAK3, STAT3, IKBKB, PIK3CD, IL2RA, FOXN1, TLR8, AIRE,
RORC, LCK, CD3G, IL17RA, DCLRE1C, WDR1, MVK, TFRC, CORO1A, RAG2, CD40LG, ITPR3
